Organism: Macaca mulatta
Source: Gene Ontology annotations
Aspect: biological process
Evidence codes: IBA biological aspect of ancestor; IEA electronic annotation

Genes annotated directly (5):
- TPPP: involved in, IBA; IEA
- TPPP2: involved in, IBA
- TTBK1 (tau tubulin kinase 1): involved in, IEA
- TPPP3: involved in, IBA
- HSP90AA1 (heat shock protein 90 alpha family class A member 1): involved in, IEA

Further genes annotated to more specific terms (57):
- SLAIN2 (SLAIN motif family member 2)
- PYCARD (PYD and CARD domain containing)
- SNX9 (sorting nexin 9)
- C7H15orf62 (chromosome 7 C15orf62 homolog)
- EVL (Enah/Vasp-like)
- CDC42EP1 (CDC42 effector protein 1)
- CKAP5 (cytoskeleton associated protein 5)
- AMBRA1 (autophagy and beclin 1 regulator 1)
- FES (FES proto-oncogene, tyrosine kinase)
- BAIAP2L1 (BAR/IMD domain containing adaptor protein 2 like 1)
- CCL11 (C-C motif chemokine ligand 11)
- DRG1 (developmentally regulated GTP binding protein 1)
- MAPRE1 (microtubule associated protein RP/EB family member 1)
- ARL2 (ADP ribosylation factor like GTPase 2)
- CLIP1 (CAP-Gly domain containing linker protein 1)
- BAG4 (BAG cochaperone 4)
- FCHSD2 (FCH and double SH3 domains 2)
- NUMA1 (nuclear mitotic apparatus protein 1)
- NCK2 (NCK adaptor protein 2)
- CDC42EP3 (CDC42 effector protein 3)
- NCKAP1 (NCK associated protein 1)
- ANKRD53 (ankyrin repeat domain 53)
- BAIAP2 (BAR/IMD domain containing adaptor protein 2)
- FER (FER tyrosine kinase)
- PAK1 (p21 (RAC1) activated kinase 1)
- MECP2 (methyl-CpG binding protein 2)
- PRKCE (protein kinase C epsilon)
- CSF3 (colony stimulating factor 3)
- SLAIN1 (SLAIN motif family member 1)
- AKAP9 (A-kinase anchoring protein 9)
- RPS3 (ribosomal protein S3)
- LMOD2 (leiomodin 2)
- NCK1 (NCK adaptor protein 1)
- SKA1 (spindle and kinetochore associated complex subunit 1)
- CARMIL2 (capping protein regulator and myosin 1 linker 2)
- LOC720054 (heat shock 70 kDa protein 1A)
- VASP (vasodilator stimulated phosphoprotein)
- CDC42EP4 (CDC42 effector protein 4)
- CCL21 (C-C motif chemokine ligand 21)
- DCTN1 (dynactin subunit 1)
- PSRC1 (proline and serine rich coiled-coil 1)
- FCHSD1 (FCH and double SH3 domains 1)
- GIT1 (GIT ArfGAP 1)
- CDK5RAP2 (CDK5 regulatory subunit associated protein 2)
- NAT9 (N-acetyltransferase 9)
- CTTN (cortactin)
- CCL26 (C-C motif chemokine ligand 26)
- BAIAP2L2 (BAR/IMD domain containing adaptor protein 2 like 2)
- ARF6 (ADP ribosylation factor 6)
- TOGARAM1 (TOG array regulator of axonemal microtubules 1)
- PTK2B (protein tyrosine kinase 2 beta)
- CARMIL1 (capping protein regulator and myosin 1 linker 1)
- NCKAP1L (NCK associated protein 1 like)
- NAV3 (neuron navigator 3)
- PFN1 (profilin 1)
- CRACD (capping protein inhibiting regulator of actin dynamics)
- LMOD1 (leiomodin 1)

GO term: positive regulation of protein polymerization
Any process that activates or increases the frequency, rate or extent of the process of creating protein polymers.
Identifier: GO:0032273
Synonyms: up regulation of protein polymerization; up-regulation of protein polymerization; upregulation of protein polymerization
Parent terms: is a positive regulation of protein-containing complex assembly; is a regulation of protein polymerization
Regulates: positively regulates protein polymerization
Child terms with annotated genes: positive regulation of actin filament polymerization (33); positive regulation of microtubule polymerization (23); positive regulation of free ubiquitin chain polymerization (1)
